Organism: Mus musculus
Source: Alliance of Genome Resources disease annotations
Evidence codes: IEA electronic annotation

Associated genes (1):
- Spred1 (sprouty protein with EVH-1 domain 1, related sequence): implicated via orthology, IEA based on SPRED1 (Hsa)

Disease: Legius syndrome
A RASopathy characterized by multiple cafe-au-lait macules and possible skin fold freckling without neurofibromas, optic gliomas, or Lisch nodules that has material basis in heterozygous mutation in the SPRED1 gene on chromosome 15q14.
Identifier: DOID:0070484
Synonyms: LGSS; neurofibromatosis type 1-like syndrome; NF1-like syndrome; NFLS; SPRED1-RELATED DISORDER
Parent terms: is a autosomal dominant disease; is a RASopathy; is a Cafe-au-Lait Spots
